Organism: Rattus norvegicus
Source: Alliance of Genome Resources disease annotations
Evidence codes: IEA electronic annotation

Associated genes (1):
- Carmil2 (capping protein regulator and myosin 1 linker 2): implicated via orthology, IEA based on CARMIL2 (Hsa)

Disease: immunodeficiency 58
A combined T cell and B cell immunodeficiency characterized by defective T-cell function with decreased Treg cells and deficient CD3/CD28 costimulation responses in both CD4+ and CD8+ T cells, variable impairment in B-cell function, early-onset skin lesions, recurrent respiratory infections or allergies, and chronic persistent infections that has material basis in homozygous or compound heterozygous mutation in the CARMIL2 gene on chromosome 16q22.1.
Identifier: DOID:0111984
Synonyms: IMD58; severe combined immunodeficiency due to CARMIL2 deficiency
Parent terms: is a autosomal recessive disease; is a combined T cell and B cell immunodeficiency
